cannabinoid signaling pathway
Homo sapiens, Harmonizome dataset GO Biological Process Annotations 2023

The series of molecular signals generated as a consequence of a cannabinoid binding to a cell surface receptor. The pathway proceeds with the receptor transmitting the signal to a heterotrimeric G-protein complex and ends with regulation of a downstream cellular process, e.g. transcription. Cannabinoids are a class of diverse chemical compounds that include the endocannabinoids and the phytocannabinoids. (Gene Ontology, GO_0038171)

Link: http://amigo.geneontology.org/amigo/term/GO_0038171
Set type: biological process
Association: gene-biological process associations from curated gene annotations
Measurement: association by literature curation

Genes (2):
- ALOX15B (arachidonate 15-lipoxygenase type B)
- CNR1 (cannabinoid receptor 1)
